# rec

Organism: Homo sapiens
Source: Harmonizome dataset GeneRIF Biological Term Annotations
Set type: biological term
Association: gene-biological term associations from literature-supported statements describing functions of genes
Measurement: association by literature curation

Genes (7):
AR, ATP1A1, ERVK-6, REC8, SGTA, STAU1, ZBTB32
